OCIAML2 HAEMATOPOIETIC AND LYMPHOID TISSUE
Homo sapiens, Enrichr library Cancer Cell Line Encyclopedia

Set type: genes highly expressed in a cancer cell line relative to other lines
Resource: https://portals.broadinstitute.org/ccle/home

Genes (369):
LOC100507322, NUP214, TLR8, AGT, IL1RN, GFI1, LOC157627, KIAA0930, PECAM1, PDZD7, SLC22A15, TNFSF13B, APOBR, NLRP3, CCL23, C1orf54, TMEM121B, C16orf54, GABRR1, DPEP2, S100A12, FGR, UFC1, LOC100507525, MELTF-AS1,
FCAMR, BIN2, PLB1, EMB, LOC201477, FAM13A-AS1, MEFV, LYST, LOC100049716, RNASE2, CCSAP, DENND3, MS4A7, ARG1, MS4A6A, XK, ANKMY1, LILRA2, LPAR4, CACNA2D4, MTARC1, GAPT, ARMH1, SMYD3, ITGAL,
MLC1, GPR84, ZBTB33, CEACAM4, LST1, PARL, RAD9B, STAR, BPI, LOC100505710, HAL, ADA2, USP31, IL12RB2, FHIP1B, SIRPB2, LOC643072, CLEC4D, CCR1, RNASE6, RCSD1, TMEM71, LRRC25, GBGT1, NXF3,
LOXHD1, ALX1, LOC100506585, FBXO15, KCNE5, SLC15A2, NOD2, CEBPE, RUNX2, RNASE2CP, GPR82, FRY, CLEC11A, PIGB, CD93, PARVG, SLC22A16, ZNF763, NFAM1, CD300C, PGBD2, ATG7, AZU1, SHISAL2A, TYROBP,
FUT4, PNPLA1, WDFY2, NUDT7, CCR2, PIK3R5, JAML, ITGAX, LAMP5, TOR1AIP1, SRGAP2, IL3RA, TREM1, HNMT, HYAL3, LOC100506882, IGSF6, ELOVL3, UNC5C, C1QTNF7, NAA80, HK3, IGSF10, IRAK3, WDR49,
CLSTN2, CLEC10A, HRC, CCR5, CDC14A, AKAP7, RELL2, SLC26A9, MMRN1, CLEC5A, CD4, MS4A14, ANP32A-IT1, HSD11B1, TLR2, CSF1R, RASGRP4, CXCR2, SLC2A9, DCANP1, LOC100505572, LOC100507642, IL22RA2, FRAT1, TASL,
HTR1F, SERPINI2, MVB12B, LAIR1, ATG13, CIDEB, LOC100288432, CD209, PSTPIP1, HCK, TIPE2, PNRC1, CYBB, NCF4, NCBP3, CLEC12B, MROCKI, ABCB10, RAF1, NT5M, PRG2, CD180, IRF2BP2, CD300LF, CLEC12A,
RNASE3, STAC3, GTF3C5, FGL2, RASGRP2, HCST, CSF3R, ATG16L2, MYLK4, ATP8B4, CYTH4, GPR132, DYNLT5, SIRPD, SPTLC2, CLEC1B, TIFAB, LOC283663, CR1, PLPPR3, PRKY, PRAM1, SELPLG, SENP6, SPNS3,
AK2, TVP23C, TSNAX, COL24A1, RET, MANBA, SEMG1, RASSF4, KIF17, SPN, HRH4, EVI2B, AOAH, COL8A2, LILRB1, SLC26A8, TFEC, ITGA7, TNN, ST3GAL3, LILRA1, TEX22, CLCN7, FCAR, MEF2D,
LOC100271722, ADPGK, AIF1, LY9, SHOX2, CCL5, SIRPB1, LOC100505500, MRPL44, HSH2D, IGSF1, LOC285972, SERPINB10, PTAFR, MPEG1, DNAJC5B, ADAP2, CNPY3, KLRF1, PTGER2, TESMIN, CLTCL1, CRIP3, LOC283143, CLECL1,
SLA, PHF7, FLT3, PPP1R27, TRPM2, CD33, ORM2, DEPDC5, ACRBP, SLITRK4, NKG7, LOC729570, SPI1, ARNT, MS4A3, ANKRD13D, MAN2B1, EMILIN2, TEC, TAB1, IRF5, UPK3A, HCG11, DGKG, CD37,
CEBPA, PARP15, SLC66A1, EMILIN1, HLX, BCL2, SLC28A3, TAGAP, HVCN1, MNDA, RXFP1, MAPKAPK2, VAT1L, NMD3, CD244, LYZ, AGO4, P2RX1, NMNAT3, AARSD1, NDNF, DELE1, OLAH, TREM2, TRPM4,
IL17RA, MYO1F, GRK2, LY86, KCNN2, WNT6, PTPN7, FAM163A, ZEB2, PIWIL4, LOC729296, LILRB4, PLCB2, CSF2RA, PTPRC, TSKS, MYCBPAP, CUX2, TRAV22, VIT, CD84, PHACTR3, NMUR1, CACNA2D3, CX3CR1,
RRN3P2, IRF8, PROK2, PLD4, IL10RB, LGALS9, LPO, SEMA3G, DKK2, SETDB2, MICAL1, LAT2, C1orf162, ATP1A2, CTSG, LOC100128751, ZNF438, CYSLTR1, THBS4, FCER1G, ORM1, SCGB3A1, LTB4R, PTK2B, CD69,
LPL, ZNF521, NLRP12, TRAF3IP3, LINC00921, TGM5, ASGR2, LOC283392, DOK2, ARHGAP9, ZNF230, CARD9, SERPINB8, MCEMP1, SIGLEC6, B3GNT8, RGS18, LILRB2, SLC11A1
